microRNA set: RP11-566E18.3
Species: Homo sapiens
Database: miEAA, NPInter mature

microRNAs (1):
hsa-miR-106a-3p
